# ASPC-1

Organism: Homo sapiens
Source: Harmonizome dataset COSMIC Cell Line Gene CNV Profiles
Set type: cell line
Association: gene-cell line associations by copy number variation of gene across cell lines
Measurement: copy number variation by microarray

High copy number (46):
TMEM130 TRRAP ARPC1B MIR3609 ARPC1A PDAP1 MYH16 NPTX2 KPNA7 BAIAP2L1 SMURF1 BRI3 MGC72080 ASNS OCM2 BET1 GNG11 LOC100506136 TFPI2 SEM1 GNGT1 SLC25A13 SDHAF3 ASB4 PON1
PON3 PON2 MIR4652 DLX6 DYNC1I1 DLX5 CASD1 DLX6-AS1 COL1A2 PDK4 SGCE TAC1 PEG10 MIR653 MIR489 CALCR PPP1R9A LMTK2 TECPR1 BHLHA15 MIR591

Low copy number (11):
- KIR3DL2 (killer cell immunoglobulin like receptor, three Ig domains and long cytoplasmic tail 2)
- KIR2DS4 (killer cell immunoglobulin like receptor, two Ig domains and short cytoplasmic tail 4 (gene/pseudogene))
- KIR3DL1 (killer cell immunoglobulin like receptor, three Ig domains and long cytoplasmic tail 1)
- KIR2DL4 (killer cell immunoglobulin like receptor, two Ig domains and long cytoplasmic tail 4)
- MIR744 (microRNA 744)
- DNAH9 (dynein axonemal heavy chain 9)
- ZNF18 (zinc finger protein 18)
- MAP2K4 (mitogen-activated protein kinase kinase 4)
- AMY2A (amylase alpha 2A)
- AMY1A (amylase alpha 1A)
- FFAR3 (free fatty acid receptor 3)
